Nfyc (nuclear transcription factor-Y gamma)
Mus musculus, TransmiR v3, ChIP-seq

Level 1: binding at a predicted promoter (17):
- mmu-mir-6988
- mmu-mir-1192
- mmu-mir-7237
- mmu-mir-7048
- mmu-mir-185
- mmu-mir-3473d
- mmu-mir-6914
- mmu-mir-30c-1
- mmu-mir-3971
- mmu-mir-30e
- mmu-mir-12185
- mmu-mir-12199
- mmu-mir-6992
- mmu-mir-101c
- mmu-mir-339
- mmu-mir-3062
- mmu-mir-6915

Level 2: binding at a promoter supported by high-throughput data (38):
- mmu-mir-6902
- mmu-mir-677
- mmu-mir-6345
- mmu-mir-1982
- mmu-mir-7084
- mmu-mir-6960
- mmu-mir-709
- mmu-mir-8114
- mmu-mir-7652
- mmu-mir-429
- mmu-mir-1291
- mmu-mir-301a
- mmu-mir-3101
- mmu-mir-200b
- mmu-mir-6943
- mmu-mir-5113
- mmu-mir-33
- mmu-mir-3104
- mmu-mir-3572
- mmu-mir-200a
- mmu-mir-301b
- mmu-mir-3069
- mmu-mir-5133
- mmu-mir-148b
- mmu-mir-130a
- mmu-mir-7073
- mmu-mir-6910
- mmu-mir-130b
- mmu-mir-3098
- mmu-mir-128-1
- mmu-mir-1894
- mmu-mir-7017
- mmu-mir-6403
- mmu-mir-7089
- mmu-mir-22
- mmu-mir-6402
- mmu-mir-6987
- mmu-mir-7082
